Organism: Homo sapiens
Source: GTRD 20.06 (part 2 of 2)
Method: at least one ChIP-seq meta-cluster of the factor in the promoter, -1000 to +100 bp from the transcription start site

Bound genes, continued:
FAM53B, GPX1, ERRFI1, ENSG00000267582, NUCB2, ANXA2, ENSG00000255508, EXT1, SAT1, TUT7, PRSS27, PCBD2, MEF2A, AC008608.2, GFM1, EIF3B, IFNAR1, GPD2, PHF20, AC015712.1, SERP1, COP1, WDR11-DT, SLC25A22, RAB26,
SLC25A5, TAGLN2, POLR1H, AGBL5-AS1, PCED1B, ENSG00000237863, SNHG7, FBXL17, VSIR, ENSG00000280987, GAPVD1, ENSG00000182257, TRIM27, MTRR, XRCC2, ENSG00000275645, RNF207, LRCH3, MCM3AP-AS1, ZCWPW1, MRPL18, MED26, NT5DC3, ADAMTSL5, DYRK3-AS1,
HSPA1L, SNAI1, ENSG00000259164, TSPAN17, USP10, RNASEH1, R3HCC1L, NEK1, PCGF2, ANXA3, ENSG00000264187, BEND3, CRCP, HSF1, NAA50, ENSG00000279605, KLF13, SBNO2, FOXF1, TMEM242, S100A11, GLRX5, WDR81, PEDS1-UBE2V1, DUS1L,
GK5, ACTR1B, HOOK3, ABHD14A, DHTKD1, STXBP5, ARHGEF12, VEZF1, ENSG00000258881, FOSL1, DYNC1LI2-DT, SPAG5, AHCY, EEF1D, GNPTG, CCNG2, SKA3, UBASH3B, PNRC1-DT, NSL1, ANKH, PEX12, ITGA3, IPO13, BAIAP2-DT,
YARS1, STK32C, TRIP4, CORO1C, ZNF217, HELZ, TTC4, ENSG00000169093, ZNF784, ENSG00000263627, STARD3, TRIM33, LRRC28, TXNL4A, ENSG00000244627, RAD51-AS1, SOX9-AS1, FERMT2, PTPA, STYX, SMPD2, CTNNAL1, AC117394.2, ENSG00000255439, TRMU,
ENSG00000267422, ABCC3, EPB41L1, PANO1, BTG2-DT, SLC66A3, CENPN, PRKAG1, TOMM5, LOC124904917, CDK16, WDR37, ARF3, NCAPD2, ANXA6, KLHL18, TPT1, FAM120C, COA8, WDR82, ZCCHC8, B4GALT7, NUDT17, NFKBIA, GLI3,
PGBD1, PLA2G15, ENSG00000167807, CDKN1A, PLEKHJ1, KLHL21, ARFRP1, PRKAR1B, MYNN, SIAH2, TPR, ABR, RRM2, SNORA57, POLR2L, IFI35, UNC5A, LINC01623, CEP192, CCDC57, CDC25C, STAT3, FAM78B, DTYMK, PTOV1,
REV1, SRSF11, PCBP4, FBXW11, MMACHC, ECHDC1, CLCN2, ENSG00000248275, TCF4, NUAK2, ABCF3, TAF15, AC022509.4, SDF2L1, MATCAP2, CD59, HELZ2, WASL, SMU1, ATP6V0E1, TEKTIP1, RHBDF1, DGKD, TMEM60, PJA1,
LTA4H, CCDC127, WDR47, TNS2-AS1, GATM, AC010654.1, LONP1, SREBF1, PRMT5-DT, RPAIN, RBM17, AC027601.4, SNRNP40, ADAM9, NFYC, ST3GAL3, SNHG19, LOC101929270, NSMCE3, TRIM37, ZACN, MYBL2, RGS5, MYL6, TMCO4,
ENSG00000280152, MIR191, AC090912.1, DIPK1B, ZNF33B, ANKRD33B, DBN1, RAD9A, TSEN15, CCN1, BUD23, LDHA, CC2D2B, HMGCS1, ZNF236, AMIGO2, ADAT2, TEFM, THAP7-AS1, COG2, JMJD4, PPIA, SLFNL1, ENSG00000124224, SECISBP2,
CEP120, AC003102.1, DPP8, AC005786.2, GTF3C2-AS2, EIF4E2, LINC00467, WDPCP, PSMG3, MPHOSPH10, RNF123, SPSB1, TTPAL, PHOSPHO2, SUGP1, RAP1GDS1, ENSG00000229582, MCEE, OVCA2, STAG3L5P, IRAK1, ZNF787, ZEB1, IPO7, C19orf38,
ICMT, CEBPG, NR2F1-AS1, AC091271.1, ENSG00000230185, PTGES3, SPRY2, TSPAN4, TXNDC5, RAD9B, DONSON, CCNI, ORAI1, TLE5, OAZ1, CNOT1, PKD1P6, RIOX1, SORT1, RN7SL525P, TXNRD3, ENSG00000224988, TBX2, MROH8, PTGES3L,
MIR4492, NELFB, GDF5, RPS21-DT, ZNHIT6, TBC1D8, AC009126.1, ENSG00000213160, UBQLN1, C11orf24, DEPDC5, AC242426.2, UBE2J2, EVI5, ZBTB48, RPL32, GSTO2, RPS29, UBL7, GOSR1, AC114956.3, ASF1A, MROH7, NDRG1, CEP76,
SLC24A1, DECR2, CLPX, IGFBP3, CEP350, ACTN1-DT, PSMA6, AC127002.2, COX8A, DENND6A, FHL1P1, ILF2, ZGPAT, ENSG00000255568, SEC61A1, TMEM263-DT, RUSC1-AS1, ZNF496, SNRNP48, PIK3CB, DUT, HK2, OSR2, CHMP1B, MIR4458HG,
UBXN7, SEPTIN1, MIR4754, AC091965.1, SURF2, RPN2, TMEM147-AS1, CAPZB, HAL, NECAB3, VTRNA1-1, VARS2, DUSP10, ZNF35, RPS7, MADD, GATC, MRPS31, NEK7, DLL4, AC010761.2, AL135905.1, HACE1, CLDN1, ANKLE2,
WNT9A, ANG, GGA2, GRIK4, ENSG00000229299, EFCAB13, ILK, WDR31, SPATS2, SEC62, VPS29, GAS6, ARL14EP, CYB5D1, RALGDS, JMJD8, H2AC13, MYL12A, ZNF207, SLC48A1, AC020765.2, SPTY2D1, NDUFA6-DT, CEP250, AGO3,
ENSG00000063587, C1orf159, UBE2S, GARS1, IL6ST, BTRC, TPM1, BTG2, HECTD2, SAR1B, PFKM, MAST1, GALE, ENSG00000281010, ANXA2R, MIS18A, NSD3, VPS13D, CYP11A1, ENSG00000263934, SIGIRR, ZFR, MAT2A, EZH2, ELOA,
LOC100419318, NFS1, ENSG00000242073, TSR3, TUBB6, CRIM1, PEX1, PKM, LZTS2, ENSG00000275468, UBA1, PRMT7, NAPEPLD, ZNFX1, RPL35, CLDN16, NKIRAS2, ENSG00000249650, AC006058.3, UBXN1, PELP1, CLPTM1L, GSTA4, ENSG00000261054, ENSG00000259066,
ENSG00000258384, RNA5SP146, ENSG00000283182, MAPK6, ACBD4, GAS2, PUSL1, SNORD15A, RARS1, ENSG00000196295, PRKACA, DPF2, CASKIN2, DHRS12, CASP2, MEGF9, XTBD1, NSUN4, C2orf68, PAIP1, ANO8, MIR4519, IFNGR2, CLTA, ENSG00000186184,
ADSS1, HIF1A-AS3, LRRC8A, CPSF4, SNORD50B, NOB1, CDKN2C, SNORA73A, SLC7A6, TMEM170A, USP20, DICER1-AS1, IRS2, SLC35F6, PTBP3, ARHGAP42, BCAR1, RNU5A-1, AC110285.5, IRF3, P4HB, LINC02908, RETREG2, ENSG00000264545, FLYWCH2,
CDC42SE2, AK6, RPRD1B, GOLGA2, SBF2, GLUD1P3, FBRSL1, ENSG00000242737, AGPAT3, BCL2L12, ENSG00000273106, NAT9, ATP23, GATA6-AS1, ENSG00000263917, NDUFV3, AL592494.2, PDCD4, ZNF318, NSFL1C, SSR4P1, CTTN, KPNA2, HNRNPK, FRMPD1,
ENSG00000263809, SMIM10, TSC2, APEH, MALAT1, DRAP1, ZWILCH, ERLIN1, PMP22, PHF3, IDH3A, PCBP1-AS1, ENSG00000272822, AC010319.3, RPAP3, SLC25A42, AL356488.2, ENSG00000282996, PHF21A, CCDC142, SMAD3, PLBD2, HDAC4, EPHA2, POLDIP2,
ZBTB26, DIDO1, DNAJB9, GRIN1, HEMK2, SNHG11, TMEM179B, PLXNB3, CREBBP, E2F3, SENP3, ENSG00000240875, HOOK2, FRMD8, ENSG00000170919, KATNAL1, PXDC1, ENSG00000186301, ENOPH1, DIABLO, CDK12, RFFL, KDM3B, AL158211.3, TSLIG3B,
ZBED8L, BRICD5, RNASE4, AC108134.2, DR1, CSAD, CCNL1, ZNF786, NACC2, KIAA1958, TKT, SIRT1, ENSG00000283580, COMMD1, RNU7-27P, SETX, MAP3K20, YAP1, SNX8, MAMDC4, FKBP15, DYNLT2B, ALG5, CCDC124, MOAP1,
MDM2, TBL2, MAPK6-DT, ASNS, ENSG00000237217, MYO9B, ENSG00000279212, NDUFB1, MYG1, SAC3D1, PHLDA3, HAPSTR1, CNKSR2, MTHFD2, ZNF34, EIF3J, TEDC2, NAP1L1, UROD, LZIC, EEF1A1, CDKN1C, ZFTRAF1, PRAF2, RAD23A,
TWNK, AC015849.2, NSMAF, CSNK1G1, ENSG00000270084, IER2, SLC7A5, ENSG00000273734, KIF1B, TOMM22, RAB5IF, HYCC1, STRN, PHIP, SCD, TYMS, NANS, GFPT2, SMYD2, RN7SKP226, SLC75A1, ZC3HAV1, SH3PXD2A, BASP1-AS1, ENSG00000273249,
SNHG33, ZSCAN29, CHKA, NUFIP2, SGSH, C8orf76, LRRC40, TM9SF3, ENSG00000274430, NUDCD3, ENSG00000214657, SRR, ZNF8-DT, GTF2A2, ENSG00000112541, B4GALT2, ENSG00000267334, MIGA2, PLAUR, GFER, ZZEF1, SLC25A40, RNPS1, OARD1, BICD2,
ATXN2L, VHL, PGBD2, AC022098.2, CTPS1, TBC1D2B, SNHG17, SIN3B, MORN5, ZNF770, PTK7, AP001626.1, SLC4A10, WIZ, EIF2B4, SMG8, MKNK1, PLAU, BPTF, MIR1538, SARAF, MESD, SLC2A4RG, HERC4, CALR,
AL353708.3, POLR1HASP, RPL41, LOC101926907, SEC23A-AS1, CSNK1G2, CTBP2, TSKU, PRKRIP1, C1orf174, THAP5, PANK1, KYAT1, MEMO1, SOD1, RDH5, HMGN3, ENSG00000280417, LINC02593, EVA1C, RGMB-AS1, DHX30, LY6E, TMEM64, ENSG00000273129,
DPY19L1, PHPT1, NUTF2, SLC31A1, ENKUR, RPS4X, CLUH, ADGRG2, RCN1, ENSG00000226419, MRPL3, WASHC5, RHOT2, H2BC17, NUP50, FLJ13224, CD72, EHD1, ENTPD4, SCAMP2, H2AC17, ENSG00000271918, PPP1R14B-AS1, STMN3, ENSG00000271040,
UGCG, AC137630.3, FRG1HP, CPNE7, VIM, LINC02226, PPM1A, CAT, ENSG00000254635, ENSG00000236021, ETNK1-DT, THAP1, GYG1, INTS8, FNDC3B, NFKBIZ, NUP42, AL591845.1, CCNQ, IFT57, SPIDR, KDM4B, INTS5, RGL1, KPNB1-DT,
LHX3, TXNDC15, LPGAT1, CD109-AS1, ZBTB35, WBP1, SYAP1, CTCF, CPNE1, TMC7, TIMM29, ADPRM, ENSG00000261595, ENSG00000204011, RSBN1, PDE6D, B4GALNT4, SCMH1-DT, SMCO4, TIA1, NCOA7, BRWD1, MRGBP, SORBS3, SLC20A1,
TSPYL2, AEBP2, CCDC12, ANKFY1, RABGAP1L-DT, SATB2, LYPLA1, TBC1D31, SLC35E1, HIF1A, GNPNAT1, LNC-LBCS, ENSG00000253720, FRAT1, WWTR1-AS1, KIF21A, THNSL1, ALDH7A1, MAP1LC3B, TJP1, LYST, C1RL, STX18-AS1, NOP16, BCL2L1,
TM4SF19-AS1, MRPL21, ALOXE3, TAS1R3, ZFYVE21, HDAC10, MFSD11, ENSG00000260572, SLC9A3-OT1, LHB, AP000692.2, HR, TM9SF1, NOC2L, ALAS1, ZNF639, LSG1, BET1L, CCT5, PARP2, HDGFL3, COMMD3-BMI1, MACF1, URGCP-MRPS24, NR1H2,
ENSG00000257878, RBM28, ICE1, DNASE1L2, POLR3E, STAT4-AS1, ENSG00000254929, GCC1, PRKCI, ARPC5, ZNF48, ZCCHC17, SNX1, ZNF609, GNB2, SLC25A39, CENPBD1P, AC073263.2, ATF3, ACTR5, CCN5, OTULIN, RBBP8, DYRK3, VTI1B,
MRPL39, SLC38A4-AS1, ANAPC13, STT3B, GINS3, ID2-AS1, ENSG00000225981, AP003068.1, RTEL1-TNFRSF6B, RBM3, AC115618.1, AUP1, MRPL12, WWTR1, JOSD1, CHD8, DGUOK, ANKRD40, CYP39A1, COL1A1, FBXL12, ZNF579, ST6GALNAC6-1, ASPH, DNAJA1,
SEMA3B, PRMT2, NHSL1, PRR3, AFF1, CPSF6, LOC101929536, MAP3K12, ENSG00000231188, NEU1, ENSG00000224616, PHYHIP, ENSG00000274259, RCC2, CNBD2, ST6GALNAC6, ENSG00000267280, ZNF425, METTL9, PYROXD1, MRPL15, PTMA, SMARCD2, AC026202.2, SNORD54,
ENSG00000255198, TTC19, TRIM36, AC103702.1, ENSG00000260778, AGPAT2, FAM219B, HEXD, RAD52, ERF, VAMP1, PEX6, DLGAP4, AC098850.2, NAA60, DAZAP2, ENSG00000264538, RAD17, TRIM8, HYAL1, RBM4B, OGFOD3, BANP, ITGB8-AS1, RACGAP1,
ZDHHC14, AL592211.1, GTF3C3, ZFP36, MIR3188, AC069185.1, ENSG00000225138, GNG12, ING1, MAP7D1, SLC39A13, DAP-DT, SGK1, FOXJ2, SYT7, CASKIN1, BCS1L, DEPP1, SUGT1P1, SCAF8, LRRC37A5P, KRT18, NOL4L, PLEC, PTPN18,
SNORD10, ENSG00000282827, ZC3H6, ZFAND2B, CDKN2A, ENSG00000233396, PPP6C, KCNT1, PTPN12, SLC1A5, ENSG00000259424, DDIT4-AS1, ZNF584, ZNF669, H4C1, MIR4512, FAM107B, GRB2, PKMYT1, NACC1, POLR2H, TUBA1B, SLC25A28, B4GAT1-DT, HINT2,
ZNF18, GTF3C2, NPDC1, PITPNA-AS1, ENSG00000255507, ZNF623, VMA12, ENSG00000141979, AVPI1, CIZ1, ANKRD11, PIK3CA, GLUD1, ENSG00000229862, AL137802.2, AC010327.5, TNRC6C, HOXB5, ITGA9, MLX, CSE1L-DT, UBC, HPCAL1, AP4M1, ENSG00000272916,
SACK1B, CREBL2, AC068385.1, SRP14-DT, TRIM14, ENSG00000236200, ENSG00000197182, MAP2K3, ATXN2, YJU2B, SMIM13, ENSG00000228393, PSMB9, ENSG00000272888, DENND4B, HSPA1B, FAM133B, EXOSC8, GCAWKR, ENSG00000232185, CABLES2, AC013394.1, P3H1, GLMN, HSBP1L1,
EMBP1, UBE2Q1, HDLBP, GRHPR, LOC124903629, PRMT5, NAA16, PMPCA, DCAKD, ENSG00000247199, NME1, POLD2, UQCRC1, AC099811.5, KBTBD4, TRIM46, ENSG00000280893, IBA57, DNAJB14, DENND3-AS1, SPATA2L, ZNF250, PTGR2, FAU, PRDX1,
TMEM9, DNAJC7, DNAJC9-AS1, HMGN2, BANF1, ARHGEF11, C8orf88, RBM33-DT, SRRT, CDC42SE1, CEPT1, ENSG00000275948, RN7SL774P, DNAJC19, BRPF1, PGP, TRIM41, COMTD1, PMPCB, EBAG9, KIF27, LPCAT1, ETNK1, TIPARP, LBR,
TMEM121, JAK2, NOPCHAP1, MIR6777, FJX1, SLC71A1, USP53, ENSG00000249494, EPM2A, ALG10B, PTOV1-AS1, TK1, KMT2D, DYNC1LI2, FNIP1, MRTFA, RNU4-2, AL512604.3, NSMCE4A, FAM227B, NOM1, NABP2, RPL22, C9orf163, PDCD2,
RPUSD2, PRDM2, GPC1, NPB, ENSG00000244879, EXOSC1, SLX4, AC083843.2, RHOBTB2-AS1, GFI1B, AK1, PEX14, ZNF768, EIF1AD, PSD, TSFM, IFT22, HSPA5, CYRIB, TTLL12, ZNF593, RP9P, TRAPPC10, OPA1, CDK13,
SNAP25-AS1, ZNF546, MTMR9, CAV1, VPS51, AGPS-DT, AURKAIP1, TSTD3, ENSG00000258982, PLGRKT, SRSF2, LAMA5, AL109614.1, PSPC1, FKBP3, LINC00680, L2HGDH, LRFN4, NAV2, ODC1, FCHSD2, SLC22A4, SCARNA13, SNHG5, TNFRSF10B,
TLN1, ENSG00000267314, H3-3B, TCF15, ENO1, SLC10A3, ORMDL1, ANKMY1, AC145207.2, HAMP, DYNLT2, ZBTB45, TCTN3, ATN1, BTBD2, IQCK, HSPE1, HPS6, NPHS1, RIT1, MLEC, PILRA, GPI, SACK1D, CROCCP2,
FTH1, SBDS, UBAC1, ZNF689, SOCS4, TAF10, ENSG00000269968, NDUFAF1, ABTB1, PHLDA1, AC005229.4, PARD6B, ENSG00000178636, MIR3912, UIMC1, ZFAND3, RRP7BP, MIR425, PCNX1, H2AC20, ENSG00000226803, XPO5, H2AC8, HAGHL, ENSG00000164053,
IPO9-AS1, PET117, CPSF1, LOC124903931, COPRS, TRPC4AP, LSM14A, RAB27B, SLC25A51, H2AC11, PCIF1, DDX39A, PSMC4, HIRIP3, HECTD1, LSR, TRIM26, RPL36, RBM48, H2AC25, AL592295.4, TMEM263, AIFM1, REX1BD, WNT2B,
S100A16, TNFAIP3, TDRKH, AMPD3, TCF25, UTS2B, C19orf44, HEY2-AS1, FOCAD-AS1, DHRS13, CNPPD1, TTC28, ENSG00000234695, PAPSS2, SP2, SMIM29, RPUSD1, RILP, PIGQ, AC067750.1, DNAJC16, FAM174C, ENSG00000237753, DPP9, BOP1,
CCDC157, NSRP1, CCDC106, UBE2G2, AL391069.3, YKT6, EXOSC3, GEMIN6, SYT1, TOP3A, VTI1A, MSLNL, ENSG00000255513, RF02164, GSK3B-DT, LENG8-AS1, TRMT112, MRNIP, TEAD1, ACTB, MXD3, G6PD, ENSG00000267395, ZDHHC17, PELP1-DT,
TUBA1C, ZNF511-PRAP1, TMEM70, TNFSF9, DLX4, SCARNA2, SRRM3, HNRNPF, EEF1A1P23, BRF2, TMEFF2, ANAPC2, SERTAD1, SDE2, NPTX1, OVOL3, UNC119B, BMP2, EIF4H, HMCES, C19orf25, STOML2, ATAD2, ELK4, PAGE4,
CHD9, CCDC18, ACP6, ACTR3B, ZNF747, ENSG00000224441, ORC6, LDB1, SLC8B1, MPPE1, KARS1, CDCA7L, NMRAL1, BRD9, PMS1, PCNT, ADAMTSL4, AC084125.1, RAB34, ENSG00000279748, DHPS, HECTD3, TSPAN7, TNPO1, AL138767.1,
SLC25A5-AS1, SLC43A2, PHKG2, ENSG00000262879, PLEKHF2, TNKS2-DT, MKRN2, LINC02851, RARG, COL7A1, KAT14, SDCBP2-AS1, ENSG00000271576, PCOLCE-AS1, ZNF687-AS1, SNAP23, WASL-DT, ENSG00000267740, TMEM50A, SMCR8, HUS1, PLS3, FBXO7, DENND6A-DT, SDC4,
DDX1, LOC100287808, SH2D7, DKK1, SMS, TSSK3, GSDME, MCOLN1, MYH9, MATR3, ENSG00000245526, NHLRC3, CDKN2B-AS1, PHF19, ZC3H10, CARNMT1, ZFP1, CTDSP1, SUZ12, CLTB, ART5, NUDT8, AP006287.2, RWDD2B, MYO1C,
SLX9, CAGE1, PLEKHM3, PXN-AS1, ZNF706, XXYLT1, CCDC183, BCORL1, RSAD1, ARMC5, TRAK2, RN7SL521P, GRAMD2A, MSH3, PXT1, GTF2IRD2B, EXOC3, MAP4, ZBTB7C, EDC4, DFFA, CCDC80, L1CAM-AS1, TRMT1, TXLNG,
TBC1D13, C17orf58, YY1AP1, ENSG00000283143, P3H2, TGFBRAP1, BAZ1B, INVS, ENSG00000254610, CASP9, KDSR, LSS, DMXL1, FENDRR, EIF3J-DT, TADA2A, SH3GL1, TTC41P, MAPRE2, RARA, LEMD3, SURF1, NUDT19, PLCG1, ICE2,
SNAPC2, SAXO2, LPCAT3, ZNF232-AS1, ERBB2, PIEZO1, RBAK-RBAKDN, RPL13P5, GAS6-DT, H2AZ2-DT, GET4, OSER1, ENSG00000254027, INTS2, PIGH, WDR35-DT, CLDN6, PLPP6, PLA2G4E-AS1, ATM, CPLANE1, STK10, TRMT1L, ZMIZ1-AS1, CLCN3,
KHDC1, SAMD10, TRIM7, LENG8, ATP13A3, MCM9, PSPH, RRP8, PFKL, HINT3, LRP3, YWHAQ, RC3H1-DT, ADCY9, NINJ1, DCUN1D2, CCNE2, MRPL19, XPO6, SDHA, H3C12, VSIG10, SUPT3H, ENSG00000257052, TMEM44,
CDC37, CCDC138, LPGAT1-AS1, RABGAP1, ENSG00000204055, CIRBP, ELOA-AS1, ENSG00000263212, RBM15-AS1, ZNF277, PGRMC2, TERT, FRS3, ITPRIPL2, CSNK1D, SDHAP4, ENSG00000267436, LOC124900193, MIR4530, MCTS2, NOC4L, ENSG00000248015, MYBL1, TRAP1, SNHG12,
ATOSA, LEMD2, GCN1, TUBG2, AGO1, UBA2, APH1A, MRPL20, PNRC2, RPP25L, FGF5, LOC101929408, DNAL1, LOC105372295, CAPRIN1, RIPK1, PRMT1, ENSG00000203761, PTPRH, CISD3, NDUFA11, IKBKG, TMC4, MCU, ZMIZ1,
STRADB, ENSG00000254732, RPL4, SAT1-DT, ACTG1, AL137856.1, PGK1, OLA1, SLC30A4, FKBP2, PYCR3, UQCC5, ENSG00000228293, GPR157, PLAC8, TGIF1, CDC25B, ALYREF, ADARB1, BBOF1, ZBTB12, CAMSAP3, MEPCE, FOXD1, ZFX-AS1,
ENSG00000188002, P3H4, OSBPL5, DICER1, TLN2, LARP4, CDC40, YJU2, MADCAM1, ZBTB25, RESF1, EIF5B, GSE1, CENPS-CORT, NEURL2, AC022613.2, MIB2, SLC39A14, LSM7, EIF4A1, CCDC71L, ATP2A2, JSRP1, GANAB, DENND3,
RBAK, LNPEP, SNRPD1, Z99572.1, CMTR2, ENSG00000277611, AL023803.3, TOR1AIP1, ZER1, H2AX, ENSG00000273025, CENPT, POLR3G, D2HGDH, AL353708.1, PON2, CEP63, DUSP5, ADAMTS1, INTS11, EIF5, GCLC, INPPL1, KIAA0319L, RPS18,
ENSG00000197912, ZNF280C, DUSP12, EXOC3L4, ACTR10, ITGA6, ITFG2-AS1, EPC1, ENSG00000225806, YWHAZ, TICRR, TIGD1, KAT2B, HM13, VAMP3, RNPEP, SPESP1, AC243571.2, UGGT2, TSPAN10, UCHL3, KCMF1, MAPK8IP3, CDR2, SNORD12C,
C19orf48P, PTDSS1, DNAJC5, WASF1, CYP1B1-AS1, ARL15, LASP1, NCLN, GTF2I, CXCL8, RPL26, DERA, APOLD1, CYBC1, MAT2B, SH3RF2, MTFMT, LINC-PINT, ENSG00000279140, LINC02015, PGAM2, GTF2H1, TFDP1, ENSG00000235159, EIF5A,
IK, CDV3, ANO6, PARP10, PTPDC1, ENSG00000261553, MAPK9-DT, ZNF367, SMG1P3, PNRC1, SH2D2A, ZEB1-AS1, WDHD1, ENSG00000236643, ZC3HC1, RGS3, FAM131A, TPK1, RBM12, ERGIC3, TMEM267, RMND5B, TRIM28, ENSG00000233999, DOLK,
AL357314.1, NDUFS7, ENSG00000267001, STYXL1, BMS1P4-AGAP5, PTPN2, HDIP1, FAF1, ENSG00000197536, JPX, C5orf24, INPP5K, EI24, TXNDC16, OCIAD1, PSMG3-AS1, NFAT5, UBXN4, VPS37C, TTI1, AL161756.1, SKIL, FAM120AOS, TMEM248, SUGT1P3,
ENSG00000203497, NGLY1, ENSG00000260774, CTNS, SNHG25, FARSA, EPCIP-AS1, ZDHHC8, PTP4A1, ZNF544, AC135048.3, SHOC2, MAPK1, DOHH, RIOK1, SWAP70, SSNA1, SGSM3, PTGS2, ZNF513, CCNE1, MIR3178, ENSG00000224505, ENSG00000272057, RMP24,
SLC23A2, EPAS1, NPC1, PPP1R18, ENSG00000253390, ENSG00000277782, GATA2, AC093503.1, NMT1, ABCD3, ENSG00000280087, CPSF2, RBM38, VKORC1, RPS6KA3, RPS21, SEC61B, TPM2, FBXO21, MRPL43, CPVL, PRKAR2A, PLXDC1, CZIB-DT, EFL1,
JRK, IPO11, EBLN3P, ENSG00000256591, C8orf82, CDAN1, ENSG00000232412, QRSL1, CTDNEP1, PRPF38B, TRAF2, SNRPA1, SLC22A2, WDFY1, TMCC1-DT, ANKRD16, SLC35B4, SMIM47, BAIAP2, TOB1, LOC730668, KAT6B, UBXN2B, RHOF, SYNJ2,
SAE1, GNG10, ALKBH2, ABL1, FDX2, ZMAT3, EMC10, BNIP2, JMJD1C, ENSG00000276784, NXT2, PPIC, MIR4638, ACBD3, B4GAT1, MSANTD3, C1orf50, RCOR2, DSG2, ZC3H7A, OXSR1, INTS6L, ULK1, ENSG00000236519, RPLP1,
BMPR1A, WDR5, DBR1, CRTC3-AS1, NR2C2, DCTN5, AP001062.1, DHRS7, CHMP2A, RHBDD2, NEK4, ENSG00000236888, BACC1, LINC00602, ENSG00000272741, MIDEAS, COL9A3, BX284668.6, WHR1, TRAPPC5, PMF1-BGLAP, XRCC3, TBC1D8-AS1, BOD1, SNX5,
MBTPS1, PIWIL4, CREG2, CMC1, METAP1, SUN2, SRM, LINC02614, ARHGAP23, SLC30A7, ZNF7, AL732314.6, MTHFSD, ZSCAN16-AS1, AP005329.3, EIF2A, CCDC68, ENSG00000270607, PRRT2, ZNF611, NDUFS6, JUP, ENSG00000272762, AC048341.2, NEAT1,
KANSL1-AS1, TMEM39B, USP45, RMI1, TBXAS1, BLCAP, ENSG00000249085, MIR320A, ATAD3B, ENSG00000278144, MDH1, FNBP1L, DENND4C, TXLNA, UBE2C, HDGF, SELENOT, HPS4, PCSK6, CCDC137, ARL6IP1, ECE2, COPS7B, LOC101927609, ENSG00000278922,
AHR, C1orf122, ZFP36L1, L3MBTL1, DNAAF3, ENSG00000226944, ACAP3, MIR1225, NUP160, UNC45A, PPDPF, RPS16, MYCBP2, AXL, MICA, MTA2, H2BC9, DDX55, MGAT4B, UBE3A, FER, ENSG00000277602, PGLS-DT, PTPN23-DT, NSMCE2,
C12orf76, ENSG00000228274, SSU72-AS1, ENSG00000234789, ENSG00000233203, WDR4, TBL3, ENSG00000234509, OGFR, PPIEL, PPP1R37, UCKL1, HYAL2, SIPA1L1, AC004825.2, MEIS2, SYNGR1, SMIM12, SPIRE1, IMPA1, HEXA, ASCC1, LSM12, HDAC4-AS1, AKAP2,
GUSBP5, AL512598.1, ENSG00000158169, IL6ST-DT, RUSC1, KIF18B, ENSG00000262660, SLC19A2, DHRS11, SQSTM1, ENSG00000249741, RBBP6, JPT1, FAM76B, SON, ZBTB4, SNX2, ID2, KLF16, KDM4A, SIPA1L3, HSPA1A, PRPSAP1, DAP, LINC01126,
URGCP, GLYR1, RICTOR, HMOX2, ENSG00000246889, PSMB8, LGR4, RABGAP1L, ENSG00000120709, UBQLN1-AS1, B3GALNT2, HEXA-AS1, STUB1, SNORA16A, ENSG00000232104, NDUFC2, PRMT9, CENPS, SNORD83A, SF3A3, NELFA, AL121906.1, SURF6, ZNG1E, BMS1P4,
YY1, SLC25A1, ENSG00000279799, PTPN23, ARRDC3, NRAV, MANBAL, GARRE1, POMT1, YBX1, MEX3D, ENSG00000257135, LIF-AS2, VPS9D1, SCAF1, CNTLN, PCMTD2, ACYP2, AC017116.1, STK25, RNPEPL1, ARID1B, TFAP2A, IRF2BP2, EHD2,
AC010997.3, C9, LGALS1, ENSG00000259984, TSC22D1, TUT1, EIF2AK1, RAD51D, STAG1, NUDT4, ZNF253, ANAPC11, RGL2, ENSG00000272677, ENSG00000255432, KHK, ACTL6A, AC008738.1, SRSF6, PSMA7, NPAT, ILRUN-AS1, BRD3, GBA1, ZNF487,
HEATR5A, WDR41, DIO2, HSPE1-MOB4, ZNF839, IVNS1ABP, ENSG00000124593, ENSG00000277599, ZNF721, UCP2, ITGB3BP, PGLS, NECAP2, RBM33, TMED5, SPOUT1, AL158151.3, DPF3, JOSD2, CDK2AP2, CDC37L1-DT, NSUN5, SYNRG, ZNF398, AL445685.1,
ZNF23, PDXDC2P, NUF2, TASOR, TXNDC9, FSTL3, ENSG00000267475, SF1, ITGB5, RFXAP, CALB2

Factor: DDX5 (DEAD-box helicase 5)
